# skeletal muscle satellite cell activation (GO:0014719)

Organism: Mus musculus
Source: miEAA, GO Annotations indirect mature

microRNAs (13):
mmu-miR-1192, mmu-miR-425-5p, mmu-miR-448-3p, mmu-miR-495-3p, mmu-miR-511-3p, mmu-miR-541-5p, mmu-miR-669h-3p, mmu-miR-669i, mmu-miR-669j, mmu-miR-669k-3p, mmu-miR-675-3p, mmu-miR-758-3p, mmu-miR-9-5p
